GO term: purine nucleotide metabolic process
Species: Schizosaccharomyces pombe
Database: Gene Ontology annotations
Description: The chemical reactions and pathways involving a purine nucleotide, a compound consisting of nucleoside (a purine base linked to a deoxyribose or ribose sugar) esterified with a phosphate group at either the 3' or 5'-hydroxyl group of the sugar.
Identifier: GO:0006163
Synonyms: purine nucleotide metabolism
Parent terms: is a nucleotide metabolic process; is a purine-containing compound metabolic process
Child terms with annotated genes: purine nucleotide biosynthetic process (54); purine nucleotide catabolic process (19); NADP+ metabolic process (17); purine ribonucleotide metabolic process (56); purine deoxyribonucleotide metabolic process (1); NAD+ metabolic process (19); cyclic purine nucleotide metabolic process (2)
Aspect: biological process
Evidence codes: IEA electronic annotation; ISS sequence or structural similarity

Genes annotated directly (1):
- guk1 (guanylate kinase): involved in, IEA; ISS

Further genes annotated to more specific terms (91):
prs5, hxk1, gcd1, gnd1, atp14, rki1, npt1, rbk1, cgs2, atp7, gpd3, ade1, tal1, hpt1, tim11, vma1, SPOM_SPCC24B10.02C, ura1, SPOM_SPCC1620.06C, atp4, ada1, gpm1, maa1, pgi1, eno102,
idp1, zwf1, ade6, gut2, inh1, pgk1, ado1, SPOM_SPAC4A8.14, vma2, pyk1, eno101, odc1, rpe1, SPOM_SPAC1805.16C, pgl1, urh1, hxk2, SPOM_SPAC24B11.05, ade5, adk1, atp20, atp17, caa1, atp6, atp1,
cyr1, ndk1, pos5, ade2, fba1, tpi1, tkt1, atp19, pfk1, SPOM_SPAC1B1.02C, gua1, nrk1, dut1, SPOM_SPBC1778.03C, isn1, ade7, SPOM_SPAC3H5.11, gua2, ade10, pnc1, atp5, atp3, SPOM_SPAC806.06C, ade4, tdh1,
ade8, SPOM_SPAC3C7.13C, qns1, atp8, mdh1, atp18, atp15, idn1, atp2, atp9, SPOM_SPAC694.03, aps1, urh2, ade3, atp16, apt1
